Organism: Homo sapiens
Source: DisGeNET, all sources
Class: Neoplastic Process

Score 0.1 to 0.3 (1):
EGFR

Score below 0.1, mostly text-mined (33):
ALK ERBB2 KRAS TP53 BRAF RET CCDC6 ACTA2 CD74 CEACAM5 CTNNB1 ENO2 ESR1 ESR2 F2RL1 FBLN2 GATA3 KIF5B KRT19 MYOD1 PDCD1 PRL ROS1 S100B HMGA2
PCYT1B CCT2 SMUG1 KLK13 CD274 CDK12 MUC16 MIR1471

Disease: Metastatic Lung Adenocarcinoma
UMLS: C4744444
